GOBP_REGULATION_OF_PROTEIN_TARGETING
Mus musculus, MSigDB 2026.2.Mm, GO biological process

regulation of protein targeting

Exact source: GO:1903533

Members (40):
- Actr3 (ARP3 actin-related protein 3)
- Akt2 (Akt serine/threonine kinase 2)
- Ank3 (ankyrin 3, epithelial)
- Arpc2 (actin related protein 2/3 complex, subunit 2)
- C2cd5 (C2 calcium-dependent domain containing 5)
- Cacnb3 (calcium channel, voltage-dependent, beta 3 subunit)
- Ccl2 (C-C motif chemokine ligand 2)
- Cdk5 (cyclin dependent kinase 5)
- Cdk5r1 (cyclin dependent kinase 5, regulatory subunit 1)
- Cemip (cell migration inducing protein, hyaluronan binding)
- Chp1 (calcineurin-like EF hand protein 1)
- Cib1 (calcium and integrin binding 1)
- Dmtn (dematin actin binding protein)
- Erbb2 (erb-b2 receptor tyrosine kinase 2)
- Fyn (Fyn proto-oncogene, Src family tyrosine kinase)
- Gdi1 (GDP dissociation inhibitor 1)
- Grin2a (glutamate receptor, ionotropic, NMDA2A (epsilon 1))
- Hpca (hippocalcin)
- Hras (Hras proto-oncogene, GTPase)
- Inpp5k (inositol polyphosphate 5-phosphatase K)
- Itgam (integrin alpha M)
- Itgb1bp1 (integrin beta 1 binding protein 1)
- Kcnb1 (potassium voltage gated channel, Shab-related subfamily, member 1)
- Kcne1 (potassium voltage-gated channel, Isk-related subfamily, member 1)
- Mief1 (mitochondrial elongation factor 1)
- Mief2 (mitochondrial elongation factor 2)
- Mtcl1 (microtubule crosslinking factor 1)
- Myo1c (myosin IC)
- Nucb1 (nucleobindin 1)
- Ogt (O-linked N-acetylglucosamine (GlcNAc) transferase (UDP-N-acetylglucosamine:polypeptide-N-acetylglucosaminyl transferase))
- Pak1 (p21 (RAC1) activated kinase 1)
- Pdzk1 (PDZ domain containing 1)
- Prnp (prion protein)
- Slc1a1 (solute carrier family 1 (neuronal/epithelial high affinity glutamate transporter, system Xag), member 1)
- Stom (stomatin)
- Tcaf1 (TRPM8 channel-associated factor 1)
- Tcaf2 (TRPM8 channel-associated factor 2)
- Tcaf3 (TRPM8 channel-associated factor 3)
- Tent2 (terminal nucleotidyltransferase 2)
- Usp17le (ubiquitin specific peptidase 17-like E)
